Transcription factor: ZNF354A (zinc finger protein 354A)
Species: Homo sapiens
Database: ChEA3, ARCHS4 co-expression library
Content: the 300 genes whose expression follows the factor's most closely across public RNA-seq samples

Co-expressed genes (300):
LSG1 SUGT1 PRKX RPL9P15 ATP5MFP3 CXADR MORF4L1 ZFAND6 MTCYBP11 MTF2 IAH1 HSPE1P21 PAPOLA WNK3 CALM2 HDAC2 SRP19 MYEF2 MTCO2P12 NUCB1 MTCO2P17 SOX11 ZNF799 ZC3H7B SRP9
BTBD10P2 UBE2V2 IGKV3D-34 FAM117B BAG4 ZNF43 WDR55 SOX4 MINK1 TRBV6-7 SRFBP1 ZNF14 LSM1P2 HINFP TBCCD1 CCDC90B RPL5P31 TBL1XR1 FNBP1L CETN4P NFE2L1 PPP1CB SRSF6 TFIP11 RAB10
PDCL2 GNB1 TMTC3 SBF1 MPRIP MLLT11 ZNF770 GTF2A2 UEVLD ZNF286A ORC5 UBE2W TAOK2 PRELID3BP1 EIF4E PRKCSH CSNK1A1 ETNK1 DNM2 KIF1C SUPT20H CHMP4B STMN1 UBE2N NOP9
ARRDC3 HSPE1-MOB4 GANAB ATP1A1 TLN1 RPS20P32 NANOS1 UBA6 RPL12P45 TAF2 SUPT6H WDR48 DCUN1D1 CALM3 MGAT4B NUP35 IQCF5 ENAH ATXN7L3 P4HB RBBP4 INTS1 NFYB BLTP2 NAE1
HNRNPH1 CDC42BPB PTPA PAPOLG GSTA4 PRPF19 DDX5 BCL2L2 HNRNPL RUNX1T1 INF2 BCL11A SND1 ZNF443 MAPK1IP1L MARCHF6 MOGS ABL1 CLSTN1 CIC SKIL SAR1A DAB2IP INPPL1 PLEKHM2
PRRC2A STYX BAG6 COPS8 CEP95 PPA2 KLHL7 DVL1 FBLN7 ZNF644 U2AF2 YWHAZ UPF1 MRPL39 PPP1R12C TCF23 RIOK2 NRK LCORL PTBP2 TRMT10C DNAJB2 SLC12A4 ZNF826P CAPNS1
LASP1 RAB18 MYO18A SRSF3 ARF3 RRBP1 CENPB CLUH SDF4 CD151 WDR75 RPL7P18 MFN2 COMMD10 TDP1 ZNF195 ZNF708 UNC50 LAMP1 DNAJC5 PPP6R1 PIP5K1C PARP11 TLK1 TMEM33
AP3S1 SYMPK TMEM259 ZFP37 PI4KA GNA11 GPBP1 NOMO2 SPTAN1 CNOT7 NELFB ATN1 VBP1 DCAF13 PLXNB2 NPAT MAP4 ABHD17A SCAF1 TUBE1 BTBD2 PFKL CLOCK NHEJ1 CSTF1
SMARCAD1 ATRX YRDCP1 SEC61A1 TIA1 RBMY2FP ANXA6 MRFAP1L1 TLE5 NREP ZNF260 ZNF22 KDM5C MAP2K2 NFIB NACC1 YWHAQ NPM1P50 ZNF486 NBL1 RPTOR EPN1 STMND1 PCMTD2 SNRNP70
DNAAF2 SNRPE LRRTM4 RAB5C ERGIC2 MYH9 CARM1 RNF2 PKD1 LSM12 CD81 POLR1C CUL5 KATNBL1 SANBR ZNF93 DDB1 NDST1 NIBAN2 THAP9 MAPK8IP3 RO60 USP5 APP RPS20P5
PSMA3 HPF1 EIF4G1 RND3 SREBF2 OGDH HDLBP IARS2P1 YKT6 CHPF2 SMG5 PPP1R9B NUDT10 CDC7 TMEM170A BSG BZW1 LRRC1 CYP26A1 TYW1B LRP1 FBXL19 AK6 RPL23AP73 ALG6
SZRD1 TRAV18 NCOR2 PAIP2 GCN1 PPP3R1 LSM5 UBR4 OTX2 MOB4 EEF2 SEPTIN9 SKI SLC6A8 MTCO2P20 CLPTM1 HSPA8P8 RPS3AP1 ARHGDIA MED28P6 RAB11FIP3 DCPH1 PCYT2 MTCO2P23 PFDN4
